Relations of Homo sapiens RLIM in MSigDB transcription factor motif sets, through Pathway Commons

RLIM has its expression controlled by ALX1; BPTF; E4F1; ELF1; ETS1; ETS2; ETV7; GABPA; GABPB2; GATA1; HNF1A; MAX; MAZ; MEIS1; MYC; NFE2L1; PAX4; PAX5; POU1F1; RORA; SMAD3; SOX9; SPI1; SPZ1; STAT5B.
RLIM has its expression controlled by TRAF4; YY1; ZEB1.